Set: EFM192A_BREAST
Species: Homo sapiens
Database: Harmonizome dataset CCLE Cell Line Proteomics
Description: Invasive Breast Carcinoma cell line (Cancer Cell Line Encyclopedia)
Link: https://depmap.org/portal/cell_line/EFM192A_BREAST
Set type: cell line
Association: gene-cell line associations by differential expression of genes across cell lines
Measurement: protein expression by mass spectrometry

Genes (361):
PTPN9, CDC50B, DESI1, TOMM20, RHBDF2, NSA2, RBMY1B, OPA3, FASTKD2, NSUN3, GCAT, MED14, ZNFX1, DDX47, HDIP1, TRAM2, PHC2, TPST2, MED23, KIF14, TUBAL3, CCDC174, DPY19L4, FBXL12, TSC2,
BSDC1, CTNND1, F2R, TRIM4, SCHIP1, ITGB3, ZBTB4, METTL17, PLTP, FUCA2, KCTD3, RFXANK, LUC7L2, PI4K2A, IKBKB, SLC20A1, MSL2, JTB, UCHL1, HERC2, CCT7, PIP4K2C, TLR9, DNAJC5, P4HB,
PTBP2, RC3H1, RPS6KA1, SLC30A5, SGTA, EPPK1, PPIB, RNASEH2B, ALG6, NT5C3B, UBE3C, RRAGD, DNMT3A, FABP3, PPFIBP1, PSMD4, GABPB1, C1D, MIA3, TGFBR1, USP7, SRRT, GPX7, LSAMP, ASF1A,
CLASRP, TOMM34, AP1S1, ARFGEF2, MAP9, BTF3L4, MTRF1, LCP2, DNAJB12, ANO10, CLCN5, EED, TEPSIN, GGH, PSME2, PCF11, PIAS1, BRAT1, TATDN1, OGFOD1, SELENOT, PLXNA3, USP4, TMX1, OFD1,
INA, DYNC2I2, ATP5MG, S100A6, TEAD4, POR, MICOS10, ZNF207, AXL, CCDC134, PDHB, CYC1, ABCC1, SPAG9, CASP3, ELF2, DOCK7, BCS1L, SYT1, TBC1D22B, TSLIG1, POLR2J, RTN1, FLNB, ORC3,
LRRC8E, ESPN, ERCC4, GLMP, CYP2S1, FAR1, MED27, EPB41L5, PPL, PTPRZ1, VIM, ACTA2, ENDOG, STXBP3, RPL8, SNRPD1, AGFG2, STAG2, DCTPP1, PRSS8, PSMB2, MRPL46, FABP4, UGGT1, PSMG1,
STX10, REV1, PHF6, ATP11A, RPUSD4, KCMF1, DGKA, DPH7, SDF2L1, USP32, SPRR1B, BAG2, SIDT2, LRBA, IWS1, CRTC1, ANKHD1, DHX37, ATOX1, SEMA3C, SHROOM1, CDC27, UGP2, CBR3, RPL3,
COMMD2, SLC3A2, LIAT1, HEXB, C19orf12, MTERF1, AK5, CDH4, ILF3, NOA1, C7orf25, ZCCHC3, CABIN1, SPIN4, RFC5, ZNF512, PAX8, GLDC, IMMP1L, MAP7D3, SPRYD4, JAGN1, INTS11, SAMD1, HNRNPF,
NMT2, CCDC124, DDB2, VMA21, NBEAL2, GRK2, HNRNPAB, EXOSC7, TMBIM1, TAF9B, BTAF1, ELL, BTD, WDR5, ASH2L, RMDN3, RUFY1, CCDC14, TMEM106B, ANXA2, SFXN3, RPL15, VIL1, NID1, CRYZL1,
NIPSNAP1, WWC2, HTT, RAB13, QTRT2, GGT7, SEC63, GULP1, UQCRB, CDYL, LYPLA2, DIPK1A, CCDC92, PDAP1, L1CAM, PSMB7, DST, HEATR5B, PTPN13, NHERF1, TAF15, C1RL, PAFAH1B2, TSPAN14, MPRIP,
MAPRE1, CNKSR2, NUP214, CNNM2, KLC1, AASS, DLD, FAM162A, PPP2CA, ATP5F1B, GATD3, SLC12A9, SMYD2, CHST14, RACK1, OCIAD1, ST13, MOCS2, AFDN, PPP2CB, YWHAE, AGGF1, OGFOD3, UNC119, ATL2,
KDELR1, WDR33, CAVIN1, CEP250, WDR1, NFIX, RRS1, MORC3, SHMT1, CDH13, CAMK2G, PSAT1, MKLN1, H1-0, RP2, H2BC11, TMEM33, ZNF316, JMJD8, AASDHPPT, SYTL2, ZNF22, AFAP1, PPP1R35, CLTC,
MYO9B, URB1, TUBB2B, TRMT10C, SDSL, RPL37, ARPC1A, SH3GLB2, RBM34, MOB4, SAMM50, NCAPG, SHPK, NEURL4, DHPS, CLPB, ICA1, NDUFS3, CCNA2, ZCRB1, ITGA1, RMP64, BUB3, EEF2, RARS2,
RPF2, ALPP, MFN1, ERP44, MLH1, GUF1, GNL3L, RABAC1, ARCN1, POLRMT, NONO, QNG1, ARFGAP3, WRNIP1, SOAT1, PLPP1, ARID1B, IARS1, POLE4, LRPPRC, RTRAF, CTNNBIP1, GABARAPL1, SIRT6, MIEF1,
EIF2B2, PPP2R5B, TMEM87A, TIGAR, CASZ1, ACOT9, SLC4A7, PEX7, L3MBTL2, KRT4, TUBB4A
